Organism: Caenorhabditis elegans
Source: WormBase phenotype annotations

Genes whose perturbation gives this phenotype (2):
- rad-54.L (DNA repair and recombination protein RAD54-like): (allele) WBPaper00056624
- let-92 (Serine/threonine-protein phosphatase 2A catalytic subunit): (RNAi) WBPaper00038325

Further genes annotated to more specific terms (2):
nuc-1, paa-1

Phenotype: chromosome decondensation variant
Any variation in the progressive decompaction of chromatin that changes chromosome structure from the condensed form to a relaxed disperse form.
Identifier: WBPhenotype:0002061
Parent terms: is a cell physiology phenotype
Child terms with annotated genes: chromosome decondensation failure (2)
